SYPL2 (Homo sapiens): relations recorded in curated interaction databases

SYPL2 interacts with ATP13A1 (IntAct/BioGRID) [PMID 32296183]; CYB5A (BioGRID) [PMID 33961781]; GCA (IntAct/BioGRID) [PMID 28514442]; GET3 (IntAct/BioGRID) [PMID 32296183]; HSPA5 (IntAct/BioGRID) [PMID 28514442, 33961781]; MFSD12 (IntAct/BioGRID) [PMID 28514442, 33961781]; NECTIN2 (IntAct/BioGRID) [PMID 28514442, 33961781]; NFKB1 (IntAct) [PMID 25609649]; PCNA (IntAct) [PMID 26030842]; PLLP (IntAct/BioGRID) [PMID 32296183]; REEP6 (IntAct/BioGRID) [PMID 28514442]; RTN2 (IntAct/BioGRID) [PMID 28514442]; SLC38A7 (IntAct/BioGRID) [PMID 32296183]; SLC41A1 (IntAct/BioGRID) [PMID 32296183]; SYNGR2 (IntAct/BioGRID) [PMID 28514442]; TMEM120A (IntAct/BioGRID) [PMID 28514442, 33961781]; TMEM192 (IntAct/BioGRID) [PMID 28514442, 33961781]; TSPAN15 (IntAct/BioGRID) [PMID 28514442, 33961781]; VAMP3 (IntAct/BioGRID) [PMID 28514442]; YIPF2 (IntAct/BioGRID) [PMID 32296183].